# macrophage activation (GO:0042116)

Organism: Homo sapiens
Source: miEAA, GO Annotations indirect mature

microRNAs (165):
hsa-miR-4480 hsa-miR-4698 hsa-miR-429 hsa-let-7f-5p hsa-miR-30a-3p hsa-miR-22-3p hsa-miR-6880-3p hsa-miR-6886-3p hsa-miR-1277-5p hsa-miR-6873-5p hsa-miR-3658 hsa-miR-30d-3p hsa-miR-561-3p hsa-miR-29b-1-5p hsa-miR-548x-5p hsa-let-7g-5p hsa-miR-7-5p hsa-miR-1229-3p hsa-miR-5002-3p hsa-miR-4755-5p hsa-miR-548g-5p hsa-miR-660-3p hsa-miR-122-5p hsa-miR-6133 hsa-miR-708-5p
hsa-miR-1233-5p hsa-miR-208b-5p hsa-miR-223-5p hsa-miR-335-5p hsa-miR-4768-5p hsa-miR-377-3p hsa-miR-6079 hsa-miR-548aw hsa-miR-1281 hsa-miR-1908-3p hsa-miR-4742-3p hsa-miR-100-5p hsa-miR-190a-3p hsa-miR-29a-3p hsa-miR-4723-3p hsa-miR-578 hsa-miR-148a-3p hsa-miR-29b-2-5p hsa-miR-5193 hsa-miR-497-3p hsa-miR-4510 hsa-miR-146b-5p hsa-miR-6760-5p hsa-miR-574-5p hsa-miR-92a-3p
hsa-miR-588 hsa-miR-196a-3p hsa-miR-6833-3p hsa-miR-642a-3p hsa-miR-6778-5p hsa-miR-3671 hsa-miR-28-5p hsa-miR-8485 hsa-miR-4701-5p hsa-miR-320a-3p hsa-miR-98-5p hsa-miR-514a-3p hsa-miR-4464 hsa-miR-6873-3p hsa-miR-1199-3p hsa-miR-21-5p hsa-miR-129-1-3p hsa-miR-4772-5p hsa-miR-26b-5p hsa-miR-208a-5p hsa-miR-6779-3p hsa-miR-30e-3p hsa-miR-19b-3p hsa-miR-4694-3p hsa-miR-6828-5p
hsa-miR-1-3p hsa-miR-630 hsa-miR-9-5p hsa-miR-4276 hsa-miR-6769b-3p hsa-miR-526b-5p hsa-miR-4517 hsa-miR-367-5p hsa-miR-431-5p hsa-miR-6507-3p hsa-miR-642b-3p hsa-miR-4639-5p hsa-miR-556-5p hsa-miR-6077 hsa-miR-4738-3p hsa-miR-124-3p hsa-miR-577 hsa-miR-19a-3p hsa-miR-6867-5p hsa-miR-6853-5p hsa-miR-3190-5p hsa-miR-335-3p hsa-miR-24-3p hsa-miR-503-3p hsa-miR-3139
hsa-miR-607 hsa-miR-548f-5p hsa-let-7d-5p hsa-miR-383-5p hsa-let-7i-5p hsa-miR-148b-3p hsa-miR-182-5p hsa-miR-27b-5p hsa-miR-514b-3p hsa-miR-34a-5p hsa-miR-6845-3p hsa-miR-6127 hsa-miR-548aj-5p hsa-miR-340-5p hsa-miR-4659a-3p hsa-miR-4748 hsa-miR-7853-5p hsa-miR-499a-3p hsa-miR-20a-5p hsa-miR-486-5p hsa-miR-152-3p hsa-miR-218-5p hsa-miR-1468-3p hsa-miR-20b-5p hsa-miR-5195-5p
hsa-miR-4279 hsa-miR-548g-3p hsa-miR-93-5p hsa-miR-105-5p hsa-miR-6818-5p hsa-miR-5006-3p hsa-miR-6129 hsa-miR-339-5p hsa-miR-4446-5p hsa-miR-129-2-3p hsa-miR-6821-5p hsa-miR-7111-3p hsa-miR-671-5p hsa-miR-146a-5p hsa-miR-33a-5p hsa-miR-5011-5p hsa-miR-215-5p hsa-miR-106b-5p hsa-miR-511-3p hsa-miR-6768-5p hsa-miR-192-5p hsa-miR-3183 hsa-miR-499b-3p hsa-miR-6130 hsa-let-7b-5p
hsa-miR-519d-3p hsa-miR-17-5p hsa-miR-6740-3p hsa-miR-181b-2-3p hsa-miR-512-5p hsa-miR-1264 hsa-miR-1181 hsa-miR-6882-3p hsa-miR-4659b-3p hsa-miR-649 hsa-miR-5007-5p hsa-miR-512-3p hsa-let-7c-3p hsa-miR-942-5p hsa-miR-4487
